Organism: Macaca mulatta
Source: Gene Ontology annotations
Aspect: molecular function
Evidence codes: IEA electronic annotation

Genes annotated directly (2):
- CYP1A1 (cytochrome P450 family 1 subfamily A member 1): enables, IEA
- CYP2J2 (cytochrome P450 family 2 subfamily J member 2): enables, IEA

GO term: arachidonate 11,12-epoxygenase activity
Catalysis of an NADPH- and oxygen-dependent reaction that converts arachidonic acid to cis-11,12-epoxyeicosatrienoic acid.
Identifier: GO:0008405
Synonyms: arachidonic acid 11,12-epoxygenase activity
Parent terms: is a arachidonate epoxygenase activity
